scaffold
Homo sapiens, Harmonizome dataset Phosphosite Textmining Biological Term Annotations

Set type: biological term
Association: protein-biological term associations by occurrence of biological term in abstracts of publications describing phosphosite on protein
Measurement: association by text-mining

Genes (243):
ADRB1 ADRB2 AGTR1 AKAP1 AKAP12 AKAP9 AKT1 AKT3 AMBRA1 AP2M1 APP ARHGDIA ARRB1 ATM AURKA AURKB AXIN1 BAD BAIAP2 BAIAP2L1 BCAR1 BCL10 BCL2L11 BCR BECN1
BLNK CACNG2 CAMK2A CAMK2B CARD11 CASK CASKIN1 CAV1 CBL CC2D1A CCND1 CD19 CDCP1 CDH5 CENPU CEP250 CFL1 CHEK1 CHEK2 CHRNB1 CHRND CREB1 CRK CSF1R CTNNB1
DAPP1 DLG1 DLG2 DLG4 DLGAP1 DNM1L DNM2 DOK2 DPYSL2 DTNB DUSP8 DVL2 EGFR EIF4E EIF4G1 ELK1 EPHB1 EZR FLT4 FOXO1 FOXO3 FYN GAB2 GJA1 GLI1
GLRB GOLGA2 GPHN GPSM2 GRIA1 GRIA2 GRIN1 GRIN2A GRK2 GRM5 GSK3B GTF2I H3C1 HMGA1 HNRNPU HTR2C IGF1R IKBKG IQGAP1 IRS1 ISCU ITGB3 ITPR1 JAK1 JAK2
JUN KATNA1 KCNA3 KCNJ10 KIT KRAS KRT8 KSR1 KSR2 LASP1 LCP2 LIMK1 LRP4 LRP6 LTB4R2 MAP2K1 MAP2K4 MAP3K11 MAP3K5 MAPK1 MAPK10 MAPK14 MAPK3 MAPK7 MAPK8
MAPK8IP1 MAPK8IP3 MAPK9 MAPT MKNK1 MKNK2 MLH1 MOB1B MSN MST1R MTOR MYC MYL9 NDFIP2 NEK2 NES NFKB1 NFKBIA NHERF1 NHERF4 NINL NLGN1 NOS1 NOS3 NOX4
NRXN1 NTRK1 NTRK2 NUMB PAK1 PARD3 PDCD4 PDE3B PDE4A PDE4D PDGFRA PDPK1 PECAM1 PELP1 PGR PICK1 PIP5K1C PLA2G4A PLCG1 PLIN1 PLK1 PPARG PPP1R1B PPP1R9B PPP2CA
PPP2R5A PPP2R5D PRKAA1 PRKAA2 PRKACA PRKCE PRKCI PRKCZ PRKDC PSMC5 PSTPIP1 PTK2 PTK2B PTPN6 PTPRA PXN RACK1 RAD9A RAF1 RDX RELA RIMS1 RPS6KA1 RPS6KB1 RPTOR
SATB1 SAV1 SCN2A SFN SH2D3C SH3GL1 SH3KBP1 SH3RF1 SHANK3 SHC1 SIAH1 SIPA1L1 SLC12A3 SLC9A3 SMAD4 SNCA SPTAN1 SQSTM1 SRC SSTR2 STAT3 STAT5A STK24 STK3 SVIL
SYK SYNGAP1 TELO2 TH THEMIS2 TP53 TRPV1 TRPV4 TSC1 TTC5 UGT2B7 WASL XRCC1 XRCC4 YWHAB YWHAZ ZBED3 ZFP36L1
